Gene set: uracil
Species: Homo sapiens
Database: Harmonizome dataset GeneRIF Biological Term Annotations
Set type: biological term
Association: gene-biological term associations from literature-supported statements describing functions of genes
Measurement: association by literature curation

Genes (19):
- RPS3 (ribosomal protein S3)
- CCNO (cyclin O)
- AGO2 (argonaute RISC catalytic component 2)
- TYMS (thymidylate synthetase)
- GPR17 (G protein-coupled receptor 17)
- APOBEC3G (apolipoprotein B mRNA editing enzyme catalytic subunit 3G)
- UPRT (uracil phosphoribosyltransferase homolog)
- P2RY6 (pyrimidinergic receptor P2Y6)
- SMUG1 (single-strand-selective monofunctional uracil-DNA glycosylase 1)
- UNG (uracil DNA glycosylase)
- APOBEC3B (apolipoprotein B mRNA editing enzyme catalytic subunit 3B)
- P2RY2 (purinergic receptor P2Y2)
- PPM1D (protein phosphatase, Mg2+/Mn2+ dependent 1D)
- GAPDH (glyceraldehyde-3-phosphate dehydrogenase)
- DPYS (dihydropyrimidinase)
- BCR (BCR activator of RhoGEF and GTPase)
- CMPK1 (cytidine/uridine monophosphate kinase 1)
- MTHFR (methylenetetrahydrofolate reductase)
- XRCC1 (X-ray repair cross complementing 1)
